Compound: S-(p-Azidophenacyl)glutathione
Species: Homo sapiens
Database: Probes & Drugs

Targets (12):
- GRPEL1 (GrpE like 1, mitochondrial): biochemical pActivity 5.79
- APEX1 (apurinic/apyrimidinic endodeoxyribonuclease 1): biochemical pActivity 4.7
- POLB (DNA polymerase beta): biochemical pActivity 4.5
- GMNN (geminin DNA replication inhibitor): biochemical pActivity 5.15
- PMP22 (peripheral myelin protein 22): biochemical pActivity 4.67
- BLM (BLM RecQ like helicase): biochemical pActivity 4.55
- RECQL (RecQ like helicase): biochemical pActivity 4.95
- LMNA (lamin A/C): biochemical pActivity 5.82
- TDP1 (tyrosyl-DNA phosphodiesterase 1): biochemical pActivity 4.55
- NFO: biochemical pActivity 5.05
- USP2 (ubiquitin specific peptidase 2): biochemical pActivity 4.83
- FTL (ferritin light chain): biochemical pActivity 4.8
